Organism: Mus musculus
Source: miEAA, GO Annotations indirect mature

microRNAs (3):
mmu-miR-466l-3p, mmu-miR-669f-3p, mmu-miR-1912-3p

microRNA set: Derlin-1-VIMP complex (GO:0036502)
